Organism: Homo sapiens
Source: DSigDB
Evidence: PubChem bioassay activity

Targets (1):
- ABCB1 (ATP binding cassette subfamily B member 1)

Compound: tranexamic acid
